Gene list: Thymic Interlobular fibroblast - Thoracic Thymus
Species: Homo sapiens
Database: Enrichr library HuBMAP ASCTplusB augmented 2022
Set type: marker genes of a cell type
Resource: https://hubmapconsortium.github.io/ccf-asct-reporter/

Genes (108):
- ABCC3 (ATP binding cassette subfamily C member 3)
- ADAM9 (ADAM metallopeptidase domain 9)
- ADAMTS2 (ADAM metallopeptidase with thrombospondin type 1 motif 2)
- AKAP12 (A-kinase anchoring protein 12)
- APOE (apolipoprotein E)
- ASAP3 (ArfGAP with SH3 domain, ankyrin repeat and PH domain 3)
- BCAM (basal cell adhesion molecule (Lutheran blood group))
- BCAR1 (BCAR1 scaffold protein, Cas family member)
- C1R (complement C1r)
- C1S (complement C1s)
- C3 (complement C3)
- C7 (complement C7)
- CALD1 (caldesmon 1)
- CAVIN1 (caveolae associated protein 1)
- CCDC8 (coiled-coil domain containing 8 subunit of 3M complex)
- CCN1 (cellular communication network factor 1)
- CHST3 (carbohydrate sulfotransferase 3)
- CLTCL1 (clathrin heavy chain like 1)
- COL12A1 (collagen type XII alpha 1 chain)
- COL14A1 (collagen type XIV alpha 1 chain)
- COL16A1 (collagen type XVI alpha 1 chain)
- COL1A1 (collagen type I alpha 1 chain)
- COL1A2 (collagen type I alpha 2 chain)
- COL3A1 (collagen type III alpha 1 chain)
- COL4A1 (collagen type IV alpha 1 chain)
- COL4A2 (collagen type IV alpha 2 chain)
- COL5A2 (collagen type V alpha 2 chain)
- CPZ (carboxypeptidase Z)
- CXCL12 (C-X-C motif chemokine ligand 12)
- DCLK1 (doublecortin like kinase 1)
- DCN (decorin)
- DDR2 (discoidin domain receptor tyrosine kinase 2)
- DLC1 (DLC1 Rho GTPase activating protein)
- DPYSL3 (dihydropyrimidinase like 3)
- EFEMP1 (EGF-like fibulin extracellular matrix protein 1)
- EGFR (epidermal growth factor receptor)
- ENAH (ENAH actin regulator)
- EPS8 (EGFR pathway substrate 8, signaling adaptor)
- FBLIM1 (filamin binding LIM protein 1)
- FBN1 (fibrillin 1)
- FBXL7 (F-box and leucine rich repeat protein 7)
- FERMT1 (FERM domain containing kindlin 1)
- FERMT2 (FERM domain containing kindlin 2)
- FKBP10 (FKBP prolyl isomerase 10)
- FKBP9 (FKBP prolyl isomerase 9)
- FN1 (fibronectin 1)
- GLI3 (GLI family zinc finger 3)
- GOLM1 (golgi membrane protein 1)
- GPNMB (glycoprotein nmb)
- HSPG2 (heparan sulfate proteoglycan 2)
- IGFBP6 (insulin like growth factor binding protein 6)
- ITGA2 (integrin subunit alpha 2)
- KRT18 (keratin 18)
- KRT8 (keratin 8)
- LAMA4 (laminin subunit alpha 4)
- LAMB1 (laminin subunit beta 1)
- LIMCH1 (LIM and calponin homology domains 1)
- LPAR1 (lysophosphatidic acid receptor 1)
- LRP1 (LDL receptor related protein 1)
- LRP3 (LDL receptor related protein 3)
- LTBP1 (latent transforming growth factor beta binding protein 1)
- LUM (lumican)
- MCAM (melanoma cell adhesion molecule)
- MET (MET proto-oncogene, receptor tyrosine kinase)
- MGP (matrix Gla protein)
- MMP2 (matrix metallopeptidase 2)
- MPDZ (multiple PDZ domain crumbs cell polarity complex component)
- MRAS (muscle RAS oncogene homolog)
- MYOF (myoferlin)
- NES (nestin)
- OGN (osteoglycin)
- OSMR (oncostatin M receptor)
- PAPLN (papilin, proteoglycan like sulfated glycoprotein)
- PARD6G (par-6 family cell polarity regulator gamma)
- PARVA (parvin alpha)
- PBX1 (PBX homeobox 1)
- PDGFRA (platelet derived growth factor receptor alpha)
- PHLDB2 (pleckstrin homology like domain family B member 2)
- PLAT (plasminogen activator, tissue type)
- PLTP (phospholipid transfer protein)
- PMP22 (peripheral myelin protein 22)
- POSTN (periostin)
- PRRX1 (paired related homeobox 1)
- PTPRG (protein tyrosine phosphatase receptor type G)
- RAI14 (retinoic acid induced 14)
- RHPN2 (rhophilin Rho GTPase binding protein 2)
- RND3 (Rho family GTPase 3)
- SEMA3C (semaphorin 3C)
- SERPINE1 (serpin family E member 1)
- SHROOM2 (shroom family member 2)
- SIX4 (SIX homeobox 4)
- SLIT2 (slit guidance ligand 2)
- SOWAHC (sosondowah ankyrin repeat domain family member C)
- SPARC (secreted protein acidic and cysteine rich)
- SPIRE1 (spire type actin nucleation factor 1)
- STARD13 (StAR related lipid transfer domain containing 13)
- SVEP1 (sushi, von Willebrand factor type A, EGF and pentraxin domain containing 1)
- TENM3 (teneurin transmembrane protein 3)
- TENM4 (teneurin transmembrane protein 4)
- TGM2 (transglutaminase 2)
- TJP1 (tight junction protein 1)
- TMTC1 (transmembrane O-mannosyltransferase targeting cadherins 1)
- TNC (tenascin C)
- TNS2 (tensin 2)
- TPBG (trophoblast glycoprotein)
- UACA (uveal autoantigen with coiled-coil domains and ankyrin repeats)
- YAP1 (Yes1 associated transcriptional regulator)
- ZFYVE9 (zinc finger FYVE-type containing 9)
